congenital myopathy 21
Rattus norvegicus, Alliance of Genome Resources disease annotations

A congenital myopathy that is characterized by diaphragmatic weakness and spinal rigidity and that has material basis in homozygous mutation in the DNAJB4 gene on chromosome 1p31.

Identifier: DOID:0081353
Synonyms: CMYO21; CMYP21; congenital myopathy 21 with early respiratory failure
Parent terms: is a autosomal recessive disease; is a congenital myopathy; is a respiratory failure
Evidence codes: IEA electronic annotation

Associated genes (4):
- Dnajb1 (DnaJ heat shock protein family (Hsp40) member B1): implicated via orthology, IEA based on SIS1 (Sce)
- Dnajb13 (DnaJ heat shock protein family (Hsp40) member B13): implicated via orthology, IEA based on SIS1 (Sce)
- Dnajb4 (DnaJ heat shock protein family (Hsp40) member B4): implicated via orthology, IEA based on DNAJB4 (Hsa), SIS1 (Sce)
- Dnajb5 (DnaJ heat shock protein family (Hsp40) member B5): implicated via orthology, IEA based on SIS1 (Sce)
